Organism: Drosophila melanogaster
Source: Gene Ontology annotations
Aspect: biological process
Evidence codes: IEA electronic annotation

Genes annotated directly (1):
- Lon (Lon protease): involved in, IEA

GO term: oxidation-dependent protein catabolic process
The chemical reactions and pathways resulting in the breakdown of a protein or peptide by hydrolysis of its peptide bonds, initiated by the oxidation of one or more amino acid residues in the protein.
Identifier: GO:0070407
Synonyms: oxidation-dependent protein breakdown; oxidation-dependent protein catabolism; oxidation-dependent protein degradation; oxidation-dependent proteolysis; oxidized protein catabolic process
Parent terms: is a modification-dependent protein catabolic process
